# protein domain specific binding

Organism: Dictyostelium discoideum
Source: Gene Ontology annotations
Aspect: molecular function
Evidence codes: IDA direct assay; IEA electronic annotation

Binding to a specific domain of a protein.

Genes annotated directly (2):
- DDB_G0285851 (hypothetical protein): enables, IEA
- racC (Rho GTPase): enables, IDA PMID:16968699

Further genes annotated to more specific terms (5):
rzpA, fpaA, fpaB-1, fpaB-2, vasP

Identifier: GO:0019904
Synonyms: protein domain-specific binding
Parent terms: is a protein binding
Child terms with annotated genes: SH3 domain binding (2); WD40-repeat domain binding (3); F-box domain binding (3)
